microRNA set: Chromosome 5
Species: Rattus norvegicus
Database: miEAA, miRBase Chromosomes mature

microRNAs (36):
- rno-miR-31b
- rno-miR-3084b-3p
- rno-miR-34a-3p
- rno-miR-207
- rno-miR-3583-3p
- rno-miR-30e-5p
- rno-miR-876
- rno-miR-455-5p
- rno-miR-872-3p
- rno-miR-200b-3p
- rno-miR-30e-3p
- rno-miR-30c-5p
- rno-miR-6332
- rno-miR-31a-3p
- rno-miR-34a-5p
- rno-miR-761
- rno-miR-873-5p
- rno-miR-200a-5p
- rno-miR-31a-5p
- rno-miR-101a-5p
- rno-miR-6333
- rno-miR-200b-5p
- rno-miR-30c-1-3p
- rno-miR-872-5p
- rno-miR-200a-3p
- rno-miR-378b
- rno-miR-3084b-5p
- rno-miR-873-3p
- rno-miR-455-3p
- rno-miR-3548
- rno-miR-3583-5p
- rno-miR-101a-3p
- rno-miR-32-3p
- rno-miR-429
- rno-miR-6215
- rno-miR-32-5p
